# Propanoate metabolism

Organism: Homo sapiens
Source: EHMN, ConsensusPathDB

Genes (18):
ACADL, ACADM, ACADSB, ACSS1, ALDH1B1, ALDH2, ALDH6A1, ALDH7A1, DBI, ECHS1, EHHADH, HADHA, HADHB, HIBCH, MCEE, MLYCD, MMUT, PCCA
